Disease: Agammaglobulinemia
Species: Homo sapiens
Database: DisGeNET, all sources
UMLS: C0001768
Class: Disease or Syndrome

Score 0.3 or more (12):
CD79A LRRC8A CD79B BLNK IGHM IGLL1 TCF3 BTK PIK3R1 CD19 TCN2 SLC39A7

Score 0.1 to 0.3 (10):
TIMM8A, HELLS, IKBKB, IL2RG, CIITA, RFX5, RFXAP, RFXANK, SH3KBP1, CDCA7

Score below 0.1, mostly text-mined (21):
- BCR (BCR activator of RhoGEF and GTPase)
- CD40LG (CD40 ligand)
- ACP3 (acid phosphatase 3)
- APCS (amyloid P component, serum)
- ELANE (elastase, neutrophil expressed)
- GFI1 (growth factor independent 1 transcriptional repressor)
- IFNGR1 (interferon gamma receptor 1)
- IL6 (interleukin 6)
- IL10 (interleukin 10)
- SH2D1A (SH2 domain containing 1A)
- NFKBIA (NFKB inhibitor alpha)
- NT5E (5'-nucleotidase ecto)
- POU2AF1 (POU class 2 homeobox associating factor 1)
- RAG1 (recombination activating 1)
- TNF (tumor necrosis factor)
- CXCR4 (C-X-C motif chemokine receptor 4)
- TNFRSF11A (TNF receptor superfamily member 11a)
- TLR8 (toll like receptor 8)
- POLR3E (RNA polymerase III subunit E)
- AICDA (activation induced cytidine deaminase)
- DCLRE1C (DNA cross-link repair 1C)
